Organism: Mus musculus (genes given as human orthologs)
Source: Harmonizome dataset MPO Gene-Phenotype Associations
Set type: phenotype
Association: gene-phenotype associations from phenotyping studies of knockout mice
Measurement: association by various assays depending on phenotype

Genes (18):
- FLT1 (fms related receptor tyrosine kinase 1)
- B4GALT1 (beta-1,4-galactosyltransferase 1)
- MMP9 (matrix metallopeptidase 9)
- SPP1 (secreted phosphoprotein 1)
- CCL13 (C-C motif chemokine ligand 13)
- CXCL12 (C-X-C motif chemokine ligand 12)
- CD44 (CD44 molecule (IN blood group))
- NOS2 (nitric oxide synthase 2)
- H2AX (H2A.X variant histone)
- PTK2B (protein tyrosine kinase 2 beta)
- ITGB3 (integrin subunit beta 3)
- EPAS1 (endothelial PAS domain protein 1)
- RRAS (RAS related)
- CXCR3 (C-X-C motif chemokine receptor 3)
- MFGE8 (milk fat globule EGF and factor V/VIII domain containing)
- CLIC4 (CLIC family member 4)
- CD47 (CD47 molecule)
- THBS1 (thrombospondin 1)

Set: abnormal physiological neovascularization
anomalies in the development of new blood vessels in restoration of blood circulation during the healing process (Mammalian Phenotype Ontology, MP_0003710)
Link: http://www.informatics.jax.org/searches/Phat.cgi?id=MP:0003710
